positive regulation of hormone biosynthetic process (GO:0046886)
Homo sapiens, miEAA, GO Annotations indirect mature

microRNAs (112):
- hsa-let-7b-5p
- hsa-miR-106a-3p
- hsa-miR-106a-5p
- hsa-miR-106b-3p
- hsa-miR-106b-5p
- hsa-miR-107
- hsa-miR-124-3p
- hsa-miR-1304-3p
- hsa-miR-1322
- hsa-miR-138-1-3p
- hsa-miR-138-5p
- hsa-miR-142-5p
- hsa-miR-145-5p
- hsa-miR-151a-3p
- hsa-miR-153-5p
- hsa-miR-155-5p
- hsa-miR-17-5p
- hsa-miR-181a-5p
- hsa-miR-183-5p
- hsa-miR-186-5p
- hsa-miR-18a-5p
- hsa-miR-18b-5p
- hsa-miR-191-5p
- hsa-miR-1910-3p
- hsa-miR-192-5p
- hsa-miR-199a-5p
- hsa-miR-199b-5p
- hsa-miR-200c-5p
- hsa-miR-20a-5p
- hsa-miR-20b-5p
- hsa-miR-21-5p
- hsa-miR-210-3p
- hsa-miR-215-5p
- hsa-miR-217-5p
- hsa-miR-218-5p
- hsa-miR-22-3p
- hsa-miR-221-3p
- hsa-miR-2682-5p
- hsa-miR-27a-3p
- hsa-miR-299-5p
- hsa-miR-3074-3p
- hsa-miR-3121-3p
- hsa-miR-3128
- hsa-miR-3160-3p
- hsa-miR-324-5p
- hsa-miR-329-3p
- hsa-miR-329-5p
- hsa-miR-338-3p
- hsa-miR-33a-5p
- hsa-miR-34b-5p
- hsa-miR-3609
- hsa-miR-362-3p
- hsa-miR-3662
- hsa-miR-3668
- hsa-miR-3680-5p
- hsa-miR-377-3p
- hsa-miR-3941
- hsa-miR-424-5p
- hsa-miR-4282
- hsa-miR-429
- hsa-miR-433-3p
- hsa-miR-4418
- hsa-miR-4463
- hsa-miR-4464
- hsa-miR-4470
- hsa-miR-4487
- hsa-miR-4499
- hsa-miR-449c-5p
- hsa-miR-4639-3p
- hsa-miR-4662a-5p
- hsa-miR-4717-3p
- hsa-miR-4735-3p
- hsa-miR-4748
- hsa-miR-4789-3p
- hsa-miR-4798-3p
- hsa-miR-4799-5p
- hsa-miR-487a-3p
- hsa-miR-494-3p
- hsa-miR-497-3p
- hsa-miR-5089-3p
- hsa-miR-509-3-5p
- hsa-miR-509-5p
- hsa-miR-5094
- hsa-miR-519c-3p
- hsa-miR-519d-3p
- hsa-miR-548ah-5p
- hsa-miR-550b-3p
- hsa-miR-558
- hsa-miR-5681b
- hsa-miR-5692a
- hsa-miR-576-3p
- hsa-miR-589-3p
- hsa-miR-603
- hsa-miR-625-3p
- hsa-miR-6511a-5p
- hsa-miR-6755-5p
- hsa-miR-6806-5p
- hsa-miR-6807-3p
- hsa-miR-6808-5p
- hsa-miR-6815-3p
- hsa-miR-6817-3p
- hsa-miR-6873-3p
- hsa-miR-6893-5p
- hsa-miR-7110-3p
- hsa-miR-8055
- hsa-miR-8485
- hsa-miR-877-3p
- hsa-miR-889-3p
- hsa-miR-93-5p
- hsa-miR-933
- hsa-miR-935
- hsa-miR-940
